GO term: protein geranylgeranyltransferase activity
Species: Xenopus tropicalis
Database: Gene Ontology annotations
Description: Catalysis of the covalent addition of a geranylgeranyl (20-carbon isoprenoid) group via thioether linkages to a cysteine residue at or near the C terminus of a protein.
Identifier: GO:0004661
Synonyms: protein-cysteine geranylgeranyltransferase activity
Parent terms: is a protein prenyltransferase activity
Child terms with annotated genes: CAAX-protein geranylgeranyltransferase activity (2); Rab geranylgeranyltransferase activity (3)
Aspect: molecular function
Evidence codes: IEA electronic annotation

Genes annotated directly (1):
- pggt1b (protein geranylgeranyltransferase type I, beta subunit): enables, IEA

Further genes annotated to more specific terms (4):
fnta, rabggta, rabggtb, ptar1
